Organism: Schizosaccharomyces pombe
Source: PomBase single-locus phenotype annotations

Genes whose perturbation gives this phenotype (1):
- nda3 (beta-1 tubulin): ben1- (unknown, Not assayed or wild type, cell growth assay) PMID:6887245

Phenotype: normal growth on EPC
A phenotype in which vegetative cell population growth is normal (i.e. indistinguishable from wild type) in a medium containing ethyl N-phenylcarbamate (EPC).
Identifier: FYPO:0003023
Synonyms: normal cell population growth in presence of EPC; normal cell population growth on EPC; normal cell population growth on ethyl N-phenylcarbamate; normal vegetative cell population growth on EPC
Parent terms: is a normal vegetative cell population growth
